Gene set: SOX17 mouse
Species: Mus musculus
Database: Enrichr library TRRUST Transcription Factors 2019
Set type: curated targets of a transcription factor
Resource: https://www.grnpedia.org/trrust/

Genes (11):
- Nepn (nephrocan)
- Macc1 (metastasis associated in colon cancer 1)
- Lef1 (lymphoid enhancer binding factor 1)
- Foxa2 (forkhead box A2)
- Cer1 (cerberus 1, DAN family BMP antagonist)
- Sftpc (surfactant associated protein C)
- Foxj1 (forkhead box J1)
- Ccnd1 (cyclin D1)
- Ctnnb1 (catenin beta 1)
- Mbp (myelin basic protein)
- Lama1 (laminin, alpha 1)
